Organism: Homo sapiens
Source: Enrichr library CCLE Proteomics 2020
Set type: proteins with high abundance in a cell line or tissue by mass spectrometry
Resource: https://portals.broadinstitute.org/ccle

Genes (367):
AAR2, ABCB5, ABL1, ABL2, ACAN, ACAP3, ACTB, ACVR1B, ADAM19, ADAT3, ADCK2, AFF3, AFTPH, AK6, AKAP5, ALPK3, AMFR, ANAPC2, ANK1, ANKFY1, ANKRD31, AP4M1, APBA3, APEX2, ARHGEF10,
ARHGEF2, ARHGEF26, ARMCX1, ARRDC3, ATG13, ATG16L1, ATMIN, ATP10A, B3GALT6, B4GALT1, BLTP1, C1orf198, C4A, C6orf141, CAMK2D, CCDC138, CCN2, CD320, CD70, CDC42SE1, CDKN2A, CEL, CENPE, CEP164, CEP295,
CHST11, CHST2, CHST7, CHSY1, CIP2A, CLMP, CNTNAP3, CNTNAP3B, CNTRL, COA8, COG6, COL15A1, COL1A1, COMMD1, CSF1, CTDNEP1, CTSL, CUL4B, CUL7, CYLD, DDX60L, DEAF1, DEGS1, DFFB, DHX34,
DIP2C, DNAH1, DNAJB4, DPYSL2, DUOX1, DVL2, E2F3, EIF1AD, ELOVL5, EMC4, EMP3, ENO1, EPB41L4A, EPG5, EPHA4, EPHB6, ERF, ESPL1, EVA1B, EVI5L, FABP2, FAM184B, FAM3D, FBLN2, FBXO9,
FBXW2, FEM1B, FERMT2, FGFR1, FHIP2B, FILIP1, FLCN, FLRT2, FLYWCH1, FOXRED2, GAL3ST2, GBP1, GBP3, GBP4, GFOD1, GJA1, GOLGA7, GPBP1, GRIA1, GTF2IRD2B, GTPBP2, GZF1, HACD1, HELZ2, HERC1,
HERC4, HERC5, HERC6, HPS3, HRH1, IFI44, IFI6, IFIH1, IFIT1, IFIT3, IFIT5, IFNGR1, IGFN1, IL13RA1, IL4I1, IL6ST, IPO5, ISG15, ITGAM, JAK1, KCNQ5, KCTD8, KDELR1, KDM4D, KDM7A,
KDR, KEAP1, KIAA2013, KLHDC3, KLHDC7B, KLHL5, KLHL9, KPNA1, KPNA6, LAPTM4A, LAPTM4B, LHFPL2, LIF, LPAR1, LRFN3, LRP10, LRP12, LRRC14, LRRC31, LRRC4B, LRRN1, MALT1, MAP1LC3A, MAP3K11, MAP3K6,
MAPK7, MAST2, MATK, MBTD1, MCF2L, MEA1, MED18, MED20, MEGF6, METTL9, MICOS13, MIF, MIIP, MLXIPL, MON1A, MOSPD1, MSTN, MT-CYB, MT-ND2, MUTYH, MX1, MYADM, MYH11, MYH9, MYL6,
MYOZ2, MYT1L, NAPA, NAPB, NCOA4, NDFIP1, NDUFAF5, NEB, NEK7, NFIL3, NINL, NMT2, NOCT, NOG, NOXO1, NPR2, NR3C2, NRBP2, NRDC, NRG1, NRSN2, NUDCD1, NUDT18, NUF2, OAS3,
OGFR, P3H3, P3H4, PAFAH1B1, PARP12, PASK, PBK, PCDH18, PCDHB2, PDCD1LG2, PDE1C, PEG3, PIF1, PKMYT1, PLD3, PLEKHA4, PLEKHG4B, PLOD1, POC1A, PPP1R3F, PPP2CA, PPP2CB, PPP2R2A, PPP2R2B, PRAM1,
PRSS1, PRUNE2, PTGIS, PTPN21, PTPN3, R3HDM2, RALGPS2, RANBP10, RASAL1, RB1CC1, RELB, RIC1, RIGI, RIOK1, RIPK2, RIT1, RNF19A, RNLS, RPL24, RPL29, RPL37, RRAGC, RTEL1, RUSC1, RUVBL2,
SAMHD1, SARS1, SAXO6, SBSPON, SCAND1, SDK2, SEC61A2, SECTM1, SERINC1, SERINC3, SERPINH1, SH3RF1, SI, SIX2, SLC20A1, SLC22A17, SLC25A14, SLC2A8, SLC35E2B, SLC38A2, SLC39A1, SLC39A14, SLC39A7, SLC39A8, SLC43A2,
SLC71A2, SLIT3, SNAPC4, SNX18, SPON2, SQSTM1, SRD5A1, SSR3, STAT1, SYNC, SYNGR3, TADA1, TAGLN, TATDN2, TBC1D15, TBC1D22B, TBC1D25, TBX1, TDRD12, TELO2, TENT5C, TET1, THBS3, THRA, THUMPD3,
THY1, TLR2, TMEM167A, TMEM260, TMEM9, TNFAIP8, TNFSF9, TNNT2, TNPO1, TOP3A, TPGS1, TTC28, TTC39A, TTI2, TUBAL3, TUFT1, TXNDC15, TYK2, TYW3, UAP1, UGCG, UIMC1, USP18, USP28, USP33,
VKORC1, VOPP1, WARS1, WASHC2C, WDR24, WDR35, WDR54, WDR6, XPO7, ZDHHC24, ZDHHC9, ZEB1, ZFYVE1, ZNF331, ZNF335, ZNF394, ZNF70

Gene list: BT549 BREAST TenPx07
